Kat2a (K(lysine) acetyltransferase 2A) (part 1 of 2)
Mus musculus, TFLink, small- and large-scale evidence

Targets (3723):
Ccdc73, Sdf4, Pdss2, Dcp1a, Nr1d1, Kctd5, Bloc1s3, Snx19, Foxred1, Epg5, Lrp6, Asb3, Sys1, Supt4a, Cmpk1, Snapc2, Ints3, Hnrnpk, Tex10, Mea1, Hnrnpul2, Zfp235, Bin3, Cdc40, Afg2a,
Vps52, Plaa, Hmgb2, Sec31a, Cltc, Senp5, Xndc1, Ep400, Tmem59, Tomm40, Rtn4ip1, Ncdn, Ncoa5, Fkbp1a, Esco2, Pdik1l, Srsf4, Trap1, Ogfod1, Cdc16, Crbn, Zfp882, Rars1, Ndufaf5, Coro2b,
Srrm2, Zfp335, Wdhd1, Actr2, Fktn, Sesn2, Dus3l, Ubac1, Ttc32, Ttc4, Dtymk, Eif2b3, Irf3, Nmt1, Znfx1, Atp5pf, Zbed4, Ppp4r3a, Tinf2, Lyrm7, Parp6, Zcchc9, Gpr19, Klhl18, Nsmce4a,
Psmd9, Med27, Thrap3, Mrpl42, Fam219b, Trappc11, Pask, Lrrc14, Ppih, Kif15, Ppp1r13l, Slu7, Snx1, Phlpp1, Ppp1r12b, Rab2b, Mdh1b, Chac2, Mtnap1, Pgm2l1, Gemin6, Polq, Cdh23, Cdk9, Nr1h2,
Clcn3, Letmd1, Nucks1, Ap2a1, Eef1akmt4, Rfwd3, Iqcg, Tmem203, Azi2, Retreg3, Neil3, Mrpl43, Gga1, Etaa1, Pomp, Ciao1, Rmi1, Ing4, Hps5, Slc35e1, Tpgs2, Snrnp35, Coa3, Hjurp, Bet1,
Actl6a, Atf5, Alyref, Atp5f1e, Cep95, Itpr1, Rcc1, Rnf121, Gars1, Lmbrd2, Gm9903, Dpcd, Ints7, Usp37, Pde6d, Cyc1, Fbxo42, Zfp598, Zfp407, Rad52, Atr, Pbk, Ddost, Vps26c, Nat9,
Kctd9, Gtf2h4, Selenof, Poc5, Btbd19, Pum1, Dedd, Scnm1, Tut7, Lsm5, Sap30l, Ctc1, N4bp1, Calr3, Zfp358, Cog5, Ubox5, Zfyve19, Abcf2, Ccdc97, Zfyve21, Elmod3, Sgsm3, Xab2, Tmem115,
Mrpl18, Mrps10, Ormdl3, Zfp607b, Ergic2, Ccdc22, Uspl1, Cyb5d1, Sf3b4, Cggbp1, Utp25, Zfp35, Ipo11, Blzf1, Retsat, Wdr36, Gm42878, Ptpa, Rhot2, Mettl4, Fam114a2, Ccdc15, Tmod3, Chuk, Cep128,
Epo, Lin37, S100pbp, Psmd1, Cert1, Pithd1, Nfx1, Mrpl9, Cspp1, Cyb561d2, Hemk1, Nosip, Gm28041, Nufip1, Ubald1, Stoml2, Ik, Map3k14, Zc3h18, Nup88, Vpreb1a, Ccnt2, Gtpbp4, Cog2, Ppil3,
Chchd2, Ddx47, Pars2, Rbm41, Nfkbib, Pet100, Rab5if, Taf6, Utp15, Ccdc17, Rab5a, Hars1, Sec22b, Pop1, Pex26, Cipc, Slx1b, Gdf9, Mrto4, Mrps2, Dido1, Metap2, Mtpap, Ubxn11, E4f1,
Slc38a9, Coq6, Mef2a, Acot8, Tmem245, Mettl15, Mosmo, Sharpin, Zfp787, Cenph, Myl6, Rab18, Dguok, Pdf, Pkm, Snapc1, Ccnj, Gpbp1l1, Ppp1r37, Rpsa, Mgme1, Tmco1, Ark2n, Dnpep, Bclaf1,
Endov, Zfp777, Clpx, Lrsam1, Timm10b, Med7, Atp5pd, Psma3, Zfp65, Ube2d1, Emc10, Utp18, Ogg1, Vcpip1, Prpf38b, Rplp1, Kifbp, Cnot8, Sap30, Abl1, Cuedc2, Srp19, Zfp597, Opn1sw, Magoh,
Ganc, Osbpl8, Gm9958, Prpf3, Fdxacb1, Rexo1, Ggps1, Cep162, Snrpa, Kars1, Emg1, Aip, Fbxw8, Det1, Psen1, Tmem222, Bacc1, Bank1, Tgfbrap1, Pex6, Zmynd19, Mon1a, Grwd1, Xpot, Lsm14a,
Atp13a2, Ttc9c, Pex12, Aph1a, Ap2b1, Ncapg2, Klhl9, Cyb5rl, Brd9, Rpl17, Siral2, Gtf2h5, Rab8a, Ccnq, Rsu1, Srfbp1, Rpf1, Fgd6, Kntc1, B4galt7, Rpl32, Naa20, Pex16, Eif3c, Rpl27a,
Deptor, Bag6, Preb, Pex11a, Fchsd1, Zbtb7a, Rps9, Nop14, Mfap1a, Acad9, Dync1h1, 4930469K13Rik, Rpl22l1, Clta, Tfb2m, Wdr75, Eif1ad, Ubr1, Vps13b, Hus1, Erh, Dnaja3, Cherp, Hycc2, Ccnt1,
Mtfr1l, Ipo8, Dnm2, Yrdc, Gtf3c4, Dnajc19, Ppp2r3c, Ube2m, Castor2, Lrp11, Cptp, Zbtb37, Ankrd42, Washc1, Rabgef1, Elp6, Polr3k, Mdc1, Atp6v1g2, Trim27, Ppp1r35, Ddx1, Gmppa, Mtf2, Exosc3,
Atrip, Dtl, Eif4b, Ttc39d, Enpp4, Rnf123, Pan3, Otub1, Idh3b, Rptor, Adck1, Wdr70, Trp53rkb, Lsm4, Ociad1, Atad3a, Ilk, Dnajc8, Birc2, Faap100, Ttc16, Acbd6, Pcmt1, Zfp748, Galk2,
Coq2, Ptrh2, Mrps34, Eif2b1, Ndufb10, Slc33a1, Tnfrsf9, Ndufb2, Klhdc8b, Ube4a, Syf2, Hnrnpl, Psmd10, Tspan4, Clcn7, Dis3, Slc12a6, Gabpb1, Ankle2, Slc71a2, Acbd5, Eif4h, Polr2c, Mrpl48, Pabir2,
Zfp41, 4930558K02Rik, Specc1, Washc4, Prim1, Wdpcp, Proser1, Pnkd, Tab3, Anapc5, Uros, Recql5, Dph5, Oxa1l, Nbr1, Nelfe, Rae1, Nacc1, Zzef1, Phb2, Xpo5, Ylpm1, Dus2, Ppib, Ankrd13b,
Mospd3, Zfp661, Atp5me, Eif2s1, Mettl9, Ccdc146, Atl3, Mmachc, Fbxl9, Dnm1l, Hspa13, Sprtn, Hspe1, Slc25a53, Garin5a, Acad8, Rab7, Sec61g, Izumo4, Entr1, Rpl34, Slc35a1, Hmgn1, Snx12, Rbm4,
Rrs1, Rfc4, Supt3, Snrnp48, Rtca, Ttf1, Emc1, Snrpc, Usp16, Mterf3, Slc38a10, Napg, Acbd3, Ndufb5, Cenpx, Smyd5, Rnf7, Odr4, Cluh, Chd6, Psme2, Naxd, Pold4, Zkscan1, Clcn2,
Gstz1, Ogt, Hscb, Gabpa, Ndufs4, Lta4h, Ppid, Zscan20, Spg11, Ube2d2a, Ufm1, Med15, Xpc, Bccip, Taco1, Tm9sf3, Shpk, Foxk2, Pced1a, Camkmt, Ube2v1, Uqcr10, Kctd2, Tsc2, Dock2,
Arid5a, Cwc22, Nup37, Zc3h3, Copa, Zfp182, Golph3l, Txnl4a, Zfp276, Trmt10b, Tusc2, Map3k7, Tomm7, Elp3, Cage1, Pex14, Safb2, Bloc1s6, Tmem186, Slc31a2, Zfp866, Ndor1, Smarcal1, Psmb6, Prpf19,
Xrn1, Tfpt, Zmynd8, Hus1b, Rnaseh2c, Sfxn5, Cox19, Zc3h13, Itch, Tfeb, Exoc7, Mrps27, Ddx23, 2510039O18Rik, Catsper2, Desi2, Zfp277, Pofut1, Nsa2, Tmem101, Iars1, Zfp764l1, Med8, Naa40, Nudt5,
Snx29, Exosc8, Rbm25, Sap30bp, Golga2, Fau, Aup1, Herpud2, Cfl1, Ap2m1, Knstrn, Cox6a1, Nfkbil1, Wrap73, Stip1, Osbpl11, Mrpl36, Zfp850, Dcaf6, Ric8a, Tmem147, Setd1a, Dmxl1, Gapvd1, Ddx31,
Caap1, Sp4, Rrm2, Ist1, Mrps18c, Repin1, Abhd12, Cnot4, Knop1, Dnajc7, Meaf6, Banp, Kdm4d, Zfp429, Mmadhc, Nudcd2, Ate1, Snapc4, Ilkap, Gm28557, Higd2a, Ice1, Elovl5, Ptrhd1, Ptov1,
Ncapd2, Mrps15, Bckdk, Sdccag8, Dnajc2, Llph, Mzt2, Lig3, Strap, Ccnl2, Acad10, G6pdx, Ccdc71, Kpna1, Rps29, Rcor2, Tmem131, Trpm8, Efcab11, Mrpl53, Zfp846, Taf8, Trmt112, Xrcc1, Zfp933,
Mrpl24, Prkrip1, Yipf2, Odf2l, Ppp4r3b, Cpox, Trnt1, Gpr108, Pigm, Rcc2, Capn10, Yipf5, Srsf11, Golga7, Naa35, Park7, Arv1, Cox10, Alkbh4, Pmm2, Farsb, Tbc1d22a, Sra1, Spef1, Nup133,
Armc6, U2af2, Thap7, Mettl2, Ppm1g, Dnajb6, Ccdc117, Nr6a1, Dcaf15, Zfp954, Utp14a, Twnk, Map3k11, Tgds, Nup50, Srr, Ndufs3, Ubqln1, Atg4b, Rnf115, Creld2, Zfat, 2210016L21Rik, Cnst, Dcun1d4,
Stard7, Slx4, Cdkal1, Ubxn4, Zfp729b, L3mbtl2, Cdan1, Ino80d, Fcf1, Plpp7, Tfam, Kansl1, Acad11, Fastkd3, Smim33, Gart, Atp9b, Fyco1, Ttll11, Lrrc58, Foxo4, Psmd11, Rnaseh2a, Eme2, Abce1,
Tpgs1, Tnks, Smarce1, Zscan2, Itgb3bp, Rbsn, Slc38a6, Ric8b, Fbxo24, Slc39a13, Cdc26, Apmap, Trim23, Rab3a, Smim14, Jmjd6, Vps45, Cdk8, Nfatc3, Psmb3, Prmt6, Borcs6, Purb, Eif3g, Rps8,
Etfdh, Mtg1, Rab6a, Gan, Atpaf2, Mrps22, Kat7, Bola3, Mrpl32, Orc2, Micos13, Samm50, Slc39a7, Urb2, Setdb2, Slc17a9, Hif1an, Paf1, Wdtc1, Vps11, Imp3, Pcnx3, Klhl12, Tg, Zfp738,
Wee1, Rad21, Clec16a, Sh2b1, Cept1, Bora, Tbl3, Vps51, Mtmr2, Kdm3a, Abcf3, Rbks, B3galt6, Ppp2r5b, Tfap4, Exoc2, Gm5113, Eed, Erlin2, Senp2, Tbc1d2b, Ints9, Rnf126, Atad2, Psmg3,
Trpc4ap, Tubb5, Gpkow, Aurka, Ccdc86, Ncln, Cryzl1, Espl1, Ift46, Mrpl40, Fam216a, Crtc2, Mrpl19, Mrpl30, Tbc1d8b, Chmp2a, Uqcc4, Lrpprc, Selenok, Rpl36a, Wbp2, Csnk1g1, Trmt44, Mrpl49, Mrps25,
Trim32, Cog8, Zfp219, Spdye4b, Mcl1, Gins4, Sart1, Zfp458, Mettl23, Szrd1, Zfp420, Chchd6, Coa5, Igsf9, Ciao2b, Rpl8, Mad2l1, Tipin, Prorp, Ibtk, Ccdc18, Zfhx2, D2hgdh, Cox17, Aftph,
Nol8, Ddx25, Sdhaf2, Rnf31, Utp3, Riok3, Fbxo8, Smg6, Rab5c, Tox4, Rad54b, Yjefn3, Sec23b, Eif2b2, Cenps, Thoc6, Ccdc191, Dnajb11, Dtx2, Lig4, Luc7l3, Wdfy1, Psmb7, Pde12, Sdf2,
Ro60, Znhit2, Rpl11, Ndufa7, Wdr7, Madd, Aldh16a1, Gpt2, Eif2ak1, Gpaa1, Timm50, Chmp4b, Mfap1b, Upf3b, Ap3s2, Lyrm1, Luc7l, Eif2s2, Ttbk2, Scrib, Krit1, Pus3, Cfap57, Chmp6, Aak1,
Trmt61a, Stk16, Zfp457, Acin1, Blmh, Vmn1r4, Dnajb12, Sirt3, Anapc2, Zfp1, Ift80, Mrpl21, Wdr5, Smc4, Arhgef7, Arl15, Ube3c, Mtres1, Ddx56, Ambra1, Catspere2, Polk, Wapl, Gpatch4, Tsg101,
Cdk5, Wdr93, Parp3, Zfp653, Cdk2ap2, Cul4a, Gstcd, Cep152, Alkbh8, Tmed7, Tti2, Cnot1, Tmem248, Cinp, Zfp263, Ttc14, Pigb, Eya3, Snrpe, Ercc8, Pprc1, Klhl11, Adrm1, Efl1, Vps4b,
Pggt1b, Ccdc174, Ece2, Mettl17, Nr1h3, Chrac1, Arl6ip6, Gtf3c6, Nkiras2, Prdm4, Rnpc3, Ppp1cc, Zc3h4, Aacs, Rps18, Vps53, Eaf1, Drg2, Taf3, Gpank1, Rad51, Mtor, Map2k6, Csnk2b, Kif9,
Dffa, Cntd1, Orc4, Ndufab1, Zcchc7, Ldah, Haus6, Zgpat, Dhx30, Psmd3, Il4i1, Eif4e, Gale, Snu13, Tmem94, Gnl3, Cep170, Zfp511, Glb1l, Zfp810, 3110001I22Rik, Ralbp1, Adam17, Nelfa, Lrrc59,
Dpy30, Pank3, Nudt19, Xrn2, Tdp2, Esf1, Mrm3, Ipo9, Rmi2, Imp4, Ncstn, Sepsecs, Brf2, Pacsin2, Polr2l, Ptcd2, Foxa3, Rrm1, Cycs, Hsd17b4, Ankib1, Nol10, Nek4, Use1, Wdr53,
Sdhd, Csnk1d, Fbxo36, Rdh14, Hdgf, Srek1ip1, Zfyve1, AW146154, Armc8, Dctn5, Rcc1l, Arhgef12, Otud4, Homer1, Nsun5, Os9, Zfp800, Sucla2, Nek9, Eif5, Kat8, Eif2d, Sptlc1, Zfp26, Dcun1d2,
Nop53, Mybbp1a, Myl6b, Rpp21, Klhdc2, Tor4a, Mapkap1, Rala, Zfp712, Melk, St3gal2, Zfp60, Ssbp1, Trip12, Cdca2, Hnrnpab, U2af1l4, Thoc1, Gps2, Akt2, Sem1, Bub1b, Zfp874b, Cmas, 2010109A12Rik,
Ttc1, Tubg1, Hsp90b1, Mrpl27, Ccnl1, Apba3, Chpf2, Dgat1, Fbxl19, Acp6, Smg8, Polrmt, Cox6b1, Rdh11, Btaf1, Kdm6a, Tasp1, Etfrf1, Atxn7l3b, Tfip11, Rpl4, Gm43552, Taf7, Slf1, Pelp1,
Cyb5d2, Bfar, Ptpn11, Xrcc4, Kbtbd8, Pom121, Myorg, Trip4, Aarsd1, Phf7, Abi1, Arl10, Hspa8, Iqgap3, Gm26920, Rabep2, Tbp, Rpa1, Ino80c, Ankrd13c, Pold3, Nthl1, Diaph1, Usp36, Psmd6,
Tbcd, Rabl6, Mtif2, Ubxn1, Vma21, Rpl30, Anapc16, Slc25a3, Ssr2, Gba2, Mgst3, Phf10, Mbd5, Odad3, Usp38, Rpl7l1, Surf6, Rpl39, Golt1b, Taf10, Slc25a44, Brix1, Nup43, Fam162a, Pcgf1,
Clns1a, Acot2, Zfp790, A330017A19Rik, Tbc1d14, Trak2, Nfs1, Hint3, Akr1a1, Zfyve26, Hepacam2, Etf1, Lmnb2, Dnajc13, Eif3k, Rexo4, Serinc1, Homer3, Kxd1, Stx4a, Nhlrc3, Zcchc8, Amn1, Eef1b2, Zfp740,
Klhl24, Morn2, Ppox, Hdac8, Ccdc126, Fbxo48, Tmem68, Pes1, Virma, Ltv1, Ppp2cb, Tmem9b, Gipc1, Psma6, Ccar2, Pabpn1, Eif4a3, Dazap1, Frg2f1, Mettl18, Sacm1l, Hmgxb3, Slc7a6os, Nfe2l1, Dnajc16,
Ogfod2, Zfp568, Vps33b, Ciao3, Gskip, Fam168a, Zbed6, Arcn1, Ttll13, Clptm1l, Ppm1a, Rfng, Ppp2r2d, Nup155, Tomm5, Ing3, Kti12, Ncbp2, Mms22l, Snrpb, Ms4a1, Rbck1, Gtpbp3, Armc1, Pin4,
Ddx41, Med22, Yars2, Dcps, Gins2, Msmo1, Cdc45, Gdi1, Ccdc43, Alkbh1, Slc17a5, Cenpl, Ndufs1, Serhl, Crebl2, Iqck, Cbll1, Tigd5, Zhx1, Dmac1, Isy1, Eif6, Mmut, Dpm3, Exo1,
Hspd1, Cog3, Sumo1, Swt1, Gtf2e2, Crk, Zwilch, Unc50, Gtf3c5, Kpna6, Jmjd4, Elac2, Cfap119, Vps16, Pkn2, Sdhb, Dcph1, Chd8, Trim45, Cops2, Tdrd3, Zfp668, Snrpd3, Rwdd4a, Slc44a1,
Zc3h11a, 1810024B03Rik, Smim30, Pus10, Psmd2, Cct8, Gpn3, Nicn1, Slc30a6, Knl1, Rps27l, Mrpl54, Gnb1l, Disp1, Eif3m, Rbm27, Rxrb, Trp53, Nelfb, Mgat1, Top2a, Cdc37l1, Slc35b1, Alkbh3, Scai,
Rrp1b, Tpd52l2, Armh3, Odad4, Srsf2, Cdkl3, Ptcd3, Hcfc1r1, Ythdf3, Impact, Tmem256, Wbp11, Nmnat1, Eef1akmt3, Mindy1, Sde2, Ndufa1, Ndufa10, Zfp444, Klhl8, Atp11c, Ppp1r7, Gin1, Rrp15, Ccdc77,
Zkscan14, Shmt1, Zfp839, Invs, Rida, Dimt1, Septin10, Mrps23, Srsf10, Phf14, Khdrbs1, Angel2, Fadd, Efcab14, Sfswap, Zscan22, Zfp174, Tsn, Fer1l4, Ahsa1, Rps6kb2, Zranb2, Arl1, Wdr45b, Uba3,
Klhl28, Kif13b, Ccna2, Zfp28, Clpb, Chek2, Fis1, Cope, Cep44, Cdc34, Tmem161b, Soat2, Airim, Mapk1ip1l, Smu1, Cdk5rap1, Hsbp1, Klhdc10, Adat1, Rcor1, Ubl3, Pdpr, Slc19a1, Mrpl17, Tm9sf2,
Rsl1d1, Cnpy2, Eefsec, Chchd1, 2610021A01Rik, Nat10, Ablim2, Smurf2, Ferry3, Yipf6, Wdr59, Tcf3, Coq5, Rinl, Rbm5, Gosr2, Zmpste24, Baz1b, Ahcyl2, Cenpp, Cnot7, Fastkd5, Ino80e, Ikbkg, Mvb12a,
Tma16, Dph2, Ftsj3, Dnal4, Hnrnpa0, Mapk1, Rad17, Mcu, Lipt1, Crat, Mief1, Niban3, Casp2, Nup85, Wdr24, Fkbp15, Cops6, Pi4ka, Acp2, Slirp, Ift70b, Fuz, Cox7b, Cpsf2, Rplp2,
Zbtb24, Tada1, Adprm, Mis18bp1, Mfsd11, Puf60, Exoc1, Washc3, Etv3, Zfp874a, Wrn, Tm9sf1, Pradc1, Mfap3, Ahcyl1, Cep97, Zfp706, Cenpe, Poglut2, Fam149b, Mrpl2, Nup93, Fchsd2, Sdad1, Ell3,
Creb3, Atp6v0b, Mob3c, Czib, Gfus, Vezt, Phf21b, Adnp, Wdfy2, Pagr1a, Pcbp1, Dnai7, Morf4l1, Fam193b, Rbl1, Kiaa0895, Sgf29, Naa12, Capn15, Vps28, Atp5mk, Ctr9, Mrps5, Rhbdd2, Prpf31,
Zkscan5, Extl3, Btf3l4, Dus1l, Fam78a, Tcea2, Mcm2, Lsm3, Tle4, Ggcx, Nop58, Enkd1, Mtm1, Wnk1, Cops5, Pnpla6, Prrg2, Fam185a, Rrn3, Brpf1, Erp44, Pten, Txn2, Ubqln4, Cacybp,
Pik3ca, Ccdc34, Rpp14, Rplp0, Ube2b, Suds3, Tiprl, Frs3, Mzt1, Cabin1, Efcab7, Wars1, Kdm5b, Eapp, Otud5, Pabir1, Mettl13, Sel1l, Canx, Atf4, Rnf10, Zbtb9, Fam98b, Cdk7, Ndufb7,
Arl14ep, Agk, C1d, Dpy19l4, Dcaf7, Fam8a1, 4833439L19Rik, Zfp46, Edem3, Fundc1, Tecpr2, Kif24, Ube2g1, Rnf214, Erlec1, Ankrd13a, Tmem127, Pabpc1, Fastkd1, Fbxw2, Tbpl1, Ccng2, Smyd4, Zfp383, Usp5,
Tpp2, Atf6b, Snrnp200, Tada3, Polr2m, Napepld, Ndufs5, Scap, Tsr1, Ubp1, Fbxl13, Mnat1, Cactin, Mtrr, Ppil4, Ost4, Ramac, Pigf, Oxsm, Alg8, Setd5, Bod1, Bivm, Psmb4, Dstyk,
Rspry1, Smc1a, Eif1a, Atp5mc2, Trmt1, Oga, Get4, Hsp90ab1, Lrrc46, Ercc3, Mtmr14, Dram2, Sil1, Srsf5, Saal1, Cep57, Ccdc57, Mia3, Neurl4, H2ax, Cpeb3, Dnaja2, Nt5c3, Prelid1, Srbd1,
Otud6b, Slc37a3, Zfp128, Zfp949, Bola2, Zfp729a, Rce1, Vta1, Fam53c, Taf1a, Rbm48, Rnf168, Rps21, Rpl10, Cox6c, Mbtps2, Mphosph10, Suco, Snrnp70, Znhit3, Wwox, Malsu1, Glod4, Zfp691, Zbtb33,
Phf23, Tprn, Mterf2, Ppan, Trappc10, Rdh13, Macroh2a1, Timm10, Zfp617, Zfp871, Cxxc1, Rad18, Rtraf, Tsnax, Tmem41b, Slc35a4, Zfp90, Eif1b, Snw1, Ggnbp1, Aqr, Cnnm3, Gosr1, Znhit6, Eif4e2,
Trmt10c, Clint1, Ifnar1, Wdr25, Recql4, Med24, Pex13, Calm3, Dhx35, Scaf1, Zfr, Tdg, G3bp1, Mxi1, Pwp1, Uqcc3, Ppia, Cwc27, Mul1, Nup54, Uba5, Zfp719, Clasrp, Ddx24, Tmem33,
Ttpal, Eif4a2, Ncbp3, Parg, Nagk, Racgap1, Mycbp, Eps15l1, Nfxl1, Polr2b, Vps25, Dcun1d5, Gm28044, Psmc4, Mlec, Lypla2, Zbtb8os, Ndufb8, Brca1, Exosc1, Phf6, Hira, Pdcd5, Timmdc1, Cnih4,
Ranbp2, Elmod2, Dync2h1, Stk10, Irf2bp1, Zfp87, Tmem69, Josd2, Lmf2, Kmt2a, Psmc3ip, Eif3h, Pidd1, B4galt3, Rrp1, Papola, Mettl25, Rbbp5, Slfn3, Ndufa9, Anks3, Cnih1, Mettl21a, Arpp19, Snx11,
Dvl3, Atg16l1, Pmpca, Bpgm, Dnajc12, Rpl37, Mcm4, Chac1, Arhgap19, Atg12, Arf6, Zfp715, Akt1s1, Sirt4, Dnajc1, Bnip2, Jtb, Vwa8, Ubap2, Rpl21, Iscu, Kcnn3, Ssna1, Vcf1, Rbm17,
Pomt1, G6pc3, Hs2st1, Hmmr, Mars1, Sco1, Ppp2r3d, Cd180, Kifc1, Bcas3, Peak1, Itsn1, Ngly1, Zfp142, Irgq, Tomm20, Helq, Fbxo45, Tbc1d7, Nop16, Prkacb, Tmem214, Atp5mc1, Cox7c, Wrnip1,
Zhx3, Tmem234, Bola1, Aimp1, Rab8b, Usp21, Cryz, Nemp1, Xrra1, Arpc4, Gtf2h1, Mocs3, Vps9d1, Wdr45, Snrpf, Kpnb1, Rad51ap1, Mfn2, Smim8, Zfp418, Dapk3, Tmed5, Nop9, Zswim3, Cdk10,
Nop10, Rpp30, Bbs9, Xrcc2, Rgl2, Med18, Mcm3, Zfp696, Poglut1, Vps35l, Ift20, 9430015G10Rik, Triap1, M6pr, Ttll4, Ttc13, Fbxw7, Pfkp, Usp47, Zfp91, Ap3s1, Grk4, Alg3, Itga2b, St13,
Nup58, Dgcr8, Atraid, Hexim1, Anapc7, Zbtb43, Nol11, Slc5a6, Pdap1, Rmnd1, Copb2, Tcf25, Deaf1, Zdhhc16, Ulbp1, Tcerg1, Mettl8, Zfp239, Mtf1, Mre11a, Abhd2, Anapc11, Rpl28, Chchd7, Snd1
